NAB2 (Homo sapiens): relations recorded in MSigDB transcription factor motif sets

NAB2 has its expression controlled by E4F1; EGR1 [PMID 7624335, 8583621, 8668170, 9418898, 9622090, 9722618 and 6 more]; EGR2 [PMID 7624335, 8583621, 8668170, 9418898, 9622090, 9722618 and 6 more]; GATA1; GTF2A1; GTF2A2; HNF1A; MAZ; MEF2A; PAX3; PAX4; RFX1; SMAD4; SP1; SPZ1; TFAP4.